# granular component

Organism: Gallus gallus
Source: Gene Ontology annotations
Aspect: cellular component
Evidence codes: IEA electronic annotation

A structure found in the nucleolus, which contains nearly completed preribosomal particles destined for the cytoplasm.

Genes annotated directly (3):
- CDKN2AIP (CDKN2A interacting protein): located in, IEA
- CLEC3B (C-type lectin domain family 3 member B): located in, IEA
- SURF6 (surfeit 6): located in, IEA

Identifier: GO:0001652
Parent terms: is a cellular anatomical structure; part of nucleolus
